# TRDN

Organism: Homo sapiens
Source: Enrichr library BioPlex 2017
Set type: proteins that physically interact with the named protein or belong to its complex
Resource: http://bioplex.hms.harvard.edu/

Genes (31):
EXOG ABCB10 TMEM223 GOSR2 ABCC5 UGT8 PXMP2 STX12 LMAN2L EMC2 STX8 GOLIM4 NAT14 JPH1 BET1 TMEM192 EMC10 MANEA LRP10 EMC7 TMEM205 EMC3 EMC8 PDIA5 TMEM9B
EMC4 ZFPL1 MPV17L2 PCYOX1 VTI1B GP1BB
